Gene set: chromosome condensation
Species: Homo sapiens
Database: Harmonizome dataset GO Biological Process Annotations 2023
Description: The progressive compaction of dispersed interphase chromatin into threadlike chromosomes prior to mitotic or meiotic nuclear division, or during apoptosis, in eukaryotic cells. (Gene Ontology, GO_0030261)
Link: http://amigo.geneontology.org/amigo/term/GO_0030261
Set type: biological process
Association: gene-biological process associations from curated gene annotations
Measurement: association by literature curation

Genes (33):
H1-6, H1-4, H1-2, TOP2A, NUSAP1, KMT5A, SMC4, H1-7, GPER1, NCAPD3, PHF13, NCAPG, CDCA5, H1-5, H1-8, DFFB, TENT4A, H1-0, SMC2, H1-1, PLK1, AKAP8L, H1-10, NCAPH, ACIN1,
NCAPH2, H1-3, H1-9P, TTN, AIFM1, CHMP1A, ERN2, NCAPD2
